N-acylsphingosine amidohydrolase activity
Mus musculus, Gene Ontology annotations

Catalysis of the reaction: an N-acylsphing-4-enine + H2O = a fatty acid + sphing-4-enine.

Identifier: GO:0017040
Parent terms: is a hydrolase activity, acting on carbon-nitrogen (but not peptide) bonds, in linear amides
Aspect: molecular function
Evidence codes: EXP inferred from experiment; IBA biological aspect of ancestor; IDA direct assay; IEA electronic annotation; IMP mutant phenotype; ISO sequence orthology; ISS sequence or structural similarity

Genes annotated directly (6):
- Acer1 (alkaline ceramidase 1): enables, IDA PMID:12783875; EXP PMID:27126290; IDA PMID:29056331; IEA; 3 more
- Acer2 (alkaline ceramidase 2): enables, IMP PMID:29401619; IEA; ISS; IBA; 1 more
- Acer3 (alkaline ceramidase 3): enables, EXP PMID:26474409; IEA; ISS; IBA; 1 more
- Asah1 (N-acylsphingosine amidohydrolase 1): enables, IDA PMID:9653654; IEA; IBA; ISO
- Asah2 (N-acylsphingosine amidohydrolase 2): enables, IDA PMID:10652340; IDA PMID:10753931; EXP PMID:14557071; EXP PMID:16126722; 5 more
- Naaa (N-acylethanolamine acid amidase): enables, IEA; ISS; ISO
